Lymphatic Endothelial Cell-Trabeculae - Lymph Node
Homo sapiens, Enrichr library HuBMAP ASCTplusB augmented 2022

Set type: marker genes of a cell type
Resource: https://hubmapconsortium.github.io/ccf-asct-reporter/

Genes (111):
- C1S (complement C1s)
- TNC (tenascin C)
- PDGFRA (platelet derived growth factor receptor alpha)
- CDH11 (cadherin 11)
- ZNF423 (zinc finger protein 423)
- SLCO2B1 (solute carrier organic anion transporter family member 2B1)
- OLFML3 (olfactomedin like 3)
- PODN (podocan)
- PRKCB (protein kinase C beta)
- ALPL (alkaline phosphatase, biomineralization associated)
- VCAN (versican)
- S100A8 (S100 calcium binding protein A8)
- C7 (complement C7)
- FBN1 (fibrillin 1)
- PDPN (podoplanin)
- ACKR1 (atypical chemokine receptor 1 (Duffy blood group))
- CDH5 (cadherin 5)
- ITGA8 (integrin subunit alpha 8)
- ITGAM (integrin subunit alpha M)
- IL2RG (interleukin 2 receptor subunit gamma)
- CCN2 (cellular communication network factor 2)
- S100A16 (S100 calcium binding protein A16)
- C3 (complement C3)
- COL4A1 (collagen type IV alpha 1 chain)
- LYVE1 (lymphatic vessel endothelial hyaluronan receptor 1)
- ACKR4 (atypical chemokine receptor 4)
- PMP22 (peripheral myelin protein 22)
- TIMP3 (TIMP metallopeptidase inhibitor 3)
- CPXM2 (carboxypeptidase X, M14 family member 2)
- CMKLR1 (chemerin chemokine-like receptor 1)
- FGD5 (FYVE, RhoGEF and PH domain containing 5)
- CDC42EP5 (CDC42 effector protein 5)
- C1QB (complement C1q B chain)
- CD68 (CD68 molecule)
- NT5E (5'-nucleotidase ecto)
- DPT (dermatopontin)
- APLNR (apelin receptor)
- TAGAP (T cell activation RhoGTPase activating protein)
- CAVIN2 (caveolae associated protein 2)
- CSRP2 (cysteine and glycine rich protein 2)
- EGFLAM (EGF like, fibronectin type III and laminin G domains)
- C1QA (complement C1q A chain)
- CX3CL1 (C-X3-C motif chemokine ligand 1)
- CD163 (CD163 molecule)
- CADM3 (cell adhesion molecule 3)
- CCL2 (C-C motif chemokine ligand 2)
- GNG11 (G protein subunit gamma 11)
- RAMP2 (receptor activity modifying protein 2)
- FPR1 (formyl peptide receptor 1)
- MEOX2 (mesenchyme homeobox 2)
- CD34 (CD34 molecule)
- TAL1 (TAL bHLH transcription factor 1, erythroid differentiation factor)
- CLDN11 (claudin 11)
- MEDAG (mesenteric estrogen dependent adipogenesis)
- BIRC3 (baculoviral IAP repeat containing 3)
- NNMT (nicotinamide N-methyltransferase)
- SPARC (secreted protein acidic and cysteine rich)
- FMO2 (flavin containing dimethylaniline monoxygenase 2)
- COL1A2 (collagen type I alpha 2 chain)
- PRRX1 (paired related homeobox 1)
- TNFRSF9 (TNF receptor superfamily member 9)
- MMP14 (matrix metallopeptidase 14)
- SPI1 (Spi-1 proto-oncogene)
- AVPR1A (arginine vasopressin receptor 1A)
- ELMO1 (engulfment and cell motility 1)
- TEK (TEK receptor tyrosine kinase)
- CNRIP1 (cannabinoid receptor interacting protein 1)
- IRAK3 (interleukin 1 receptor associated kinase 3)
- ISLR (immunoglobulin superfamily containing leucine rich repeat)
- MYCT1 (MYC target 1)
- POSTN (periostin)
- C2 (complement C2)
- LMO2 (LIM domain only 2)
- MMP2 (matrix metallopeptidase 2)
- IGFBP7 (insulin like growth factor binding protein 7)
- PLSCR4 (phospholipid scramblase 4)
- GJA1 (gap junction protein alpha 1)
- LDB2 (LIM domain binding 2)
- DAB2 (DAB adaptor protein 2)
- SERPINF1 (serpin family F member 1)
- NRP2 (neuropilin 2)
- EDNRB (endothelin receptor type B)
- IL33 (interleukin 33)
- CP (ceruloplasmin)
- DLC1 (DLC1 Rho GTPase activating protein)
- STARD8 (StAR related lipid transfer domain containing 8)
- CXCL12 (C-X-C motif chemokine ligand 12)
- FIBIN (fin bud initiation factor homolog)
- RUNX1T1 (RUNX1 partner transcriptional co-repressor 1)
- PRKG1 (protein kinase cGMP-dependent 1)
- THY1 (Thy-1 cell surface antigen)
- OLFML2B (olfactomedin like 2B)
- C1QC (complement C1q C chain)
- SULF1 (sulfatase 1)
- PTPRC (protein tyrosine phosphatase receptor type C)
- SLAMF1 (signaling lymphocytic activation molecule family member 1)
- VSIG4 (V-set and immunoglobulin domain containing 4)
- MARCO (macrophage receptor with collagenous structure)
- KIRREL1 (kirre like nephrin family adhesion molecule 1)
- SYDE1 (synapse defective Rho GTPase activating protein 1)
- PROX1 (prospero homeobox 1)
- ACVRL1 (activin A receptor like type 1)
- CAV1 (caveolin 1)
- HGF (hepatocyte growth factor)
- EFEMP1 (EGF-like fibulin extracellular matrix protein 1)
- TMEM176A (transmembrane protein 176A)
- MFAP4 (microfibril associated protein 4)
- GJA5 (gap junction protein alpha 5)
- HTRA1 (HtrA serine peptidase 1)
- STAB1 (stabilin 1)
- APOE (apolipoprotein E)
